Organism: Mus musculus
Source: CellMarker 2.0
Tissue: Undefined
Condition: normal

Marker genes (20):
- CD194: company (PMID )
- Kit (Kit proto-oncogene receptor tyrosine kinase): reported as CD117; company (PMID )
- Fcgr2b (Fc receptor, IgG, low affinity IIb): reported as CD32; company (PMID )
- CD42b: company (PMID )
- Gypa (glycophorin A): reported as CD235a; company (PMID )
- Itgav (integrin alpha V): reported as CD51; company (PMID )
- Itga2 (integrin alpha 2): company (PMID )
- Spn (sialophorin): company (PMID )
- Cd93 (CD93 antigen): company (PMID )
- Cd84 (CD84 antigen): company (PMID )
- Slamf1 (signaling lymphocytic activation molecule family member 1): reported as CD150; company (PMID )
- Pecam1 (platelet/endothelial cell adhesion molecule 1): company (PMID )
- Cd44 (CD44 antigen): company (PMID )
- Cr2 (complement receptor 2): reported as CD35; company (PMID )
- Flt3 (FMS-like tyrosine kinase 3): company (PMID )
- Cd9 (CD9 antigen): company (PMID )
- Cd34 (CD34 antigen): company (PMID )
- Itga2b (integrin alpha 2b): reported as CD41; company (PMID )
- Itgb3 (integrin beta 3): reported as CD61; company (PMID )
- CD62: company (PMID )

Cell type: Megakaryocyte erythroid cell, Undefined
